Organism: Homo sapiens
Source: Harmonizome dataset HPA Tissue Protein Expression Profiles (part 2 of 2)
Set type: tissue
Association: protein-tissue associations by differential expression of protein across tissues
Measurement: protein expression by immunohistochemistry

High expression, continued:
GOLGA6L2, ZYG11A, DCTN2, LOC101928881, HHIPL1, HSPD1, DNAJC27, DYNC1I2, PCDHA8, WNT6, TM4SF4, DENND11, SLC12A2, FBXO8, SLC6A3, WDR88, TRMT13, VSTM1, PSAPL1, NUP214, CRACR2B, ZNF142, TMPRSS9, ZNF713, FMO5,
NOM1, ASPHD1, RCBTB1, SERPINB5, INPP5A, SCUBE2, GUCA1B, LRRC17, MINDY3, KHDC4, LMNTD1, NHERF1, RNF25, OARD1, MTFMT, LCN15, OGN, FFAR3, FKBP7, CCPG1, LSMEM2, P2RX5, STX4, FHL5, RGCC,
RAB28, CTPS2, GET3, GLS, ZNF577, GMDS, DIS3, NOSTRIN, UHRF2, NPIPB8, PXYLP1, REEP5, WASL, GIMAP1, PNPLA5, ZFPL1, NPIPB15, ALPK2, CLDN5, PDE3A, ZCCHC18, AXDND1, GRAMD1A, SPMIP8, TTYH1,
ITPK1, LOC100652824, DNAJC18, ABCB4, RASGEF1B, KYNU, SOS1, DNAAF6, TP53I3, ZNF90, NLGN4Y, NLGN4X, RAC1, DMRTA1, NDUFA7, NUDT7, RSPRY1, PLA2G12B, LINC02089, NOL4, CEBPG, SLC25A36, CDK2AP2, STK24, C6orf132,
INSC, ELAVL2, GTPBP10, ZNF432, SGCZ, DECR1, ACSL5, NOL4L, CHID1, ARSA, ARHGEF2, MS4A5, MRAP, PNPLA1, LSM10, COPZ1, FAM161A, HAUS6, PTPRF, GPBP1, GRK4, GPR83, ACSM6, NDUFA1, TMX1,
CFAP141, DNAH1, RAPSN, IL10RB, RMI2, KIF5A, GCSAML, OSR2, OR6C6, ANKRD46, CSNK1G2, OOSP2, SRSF12, NRDC, TCEAL2, CIMAP1A, HPRT1, C1orf141, DDX25, FAAP100, IRAK2, DLGAP1, STX1A, HIGD2A, CERCAM,
RABL6, ADAT3, MAB21L4, ACLY, PWWP2A, DHRS7B, MRPL22, ZNF502, GNAI2, RHEBL1, SLC36A1, NAALAD2, MYO5A, TGFA, ZNF780A, ZNF780B, TMEM168, MAST4, CSRP1, CSRP2, WFIKKN2, SPTLC2, CAPN6, FMO1, ODAD1,
TMEM44, GBA2, PLCD3, ZNF71, TCIRG1, KDELR1, MROH2A, ZNFX1, DCAF12L1, IFNE, ANKRD24, PDSS2, TMEM130, BSND, FKBP9, ST3GAL5, KRCC1, C6orf118, XG, KIF5C, ATP6V1C2, LTB, SP100, IFI30, RBM12B,
HAUS2, CCIN, KCNAB1, MAN1A2, FAM222B, BCAS1, LIPN, PDRG1, CCDC70, GRK6, ACVR1B, LRRC41, GPAT2, LEKR1, CD1B, NUSAP1, STARD8, ASAP2, TRAK1, ZNF227, TIMMDC1, SLC27A4, ZNF669, RNF121, PPIP5K2,
BAIAP2L1, RCOR2, UBE2L3, MYO3A, RAB11A, FBXL22, SAMD3, PPME1, HERC5, TMEM8B, ERICH2, PCBD1, RIPPLY2, RPS12, KCNK6, YBX1, ABHD5, PHEX, SKA3, FRMD7, SLC7A6, FAM110C, MMUT, RIOK2, ATP8B1,
RAB3IP, CASP8, UTP14A, WDR83, HORMAD1, NDE1, M1AP, SPICE1, DPYSL4, PKD2L2, PXDC1, LY9, JSRP1, HCK, ANKRD30A, ZNF256, STRN4, VAMP7, MAGEA11, SHANK2, CHCHD7, LRP12, TFB2M, IL36RN, LGI2,
DNAH11, PDE11A, ZSWIM4, CEP41, C1QTNF1, LRIF1, ZNF778, BAIAP3, OR51M1, STAP1, B9D1, EFCAB12, WNK4, IFNGR1, MS4A4E, ACSF2, AMD1, TENM3, SYT11, ST3GAL3, SPNS1, PLXDC2, NMD3, FLJ20712, MAFF,
PRSS33, RNF207, PSKH1, ZC3H13, CCNI, GPT, ZC3H15, PRDM12, NFU1, RNF6, WSB1, MICALL1, GFRA1, USP48, OSBP, NUDT13, PRR13, SETD1B, FCRLA, EXOC7, NUDT12, TELO2, PRKCSH, DDX51, LOC100129603,
HHIP, MRI1, MLST8, SEPTIN6, SEPTIN11, MYRIP, MARCHF3, RAB2A, SEPTIN8, CFAP206, SIRPD, ZNF777, NDST4, CDKN1A, LGI1, RMND1, TSPEAR, ZNF197, VKORC1L1, ACSM3, PODNL1, POMP, PRAME, VTCN1, GPX8,
ATP8B3, WDR12, RNF215, SLC17A5, PTCH2, IFT122, EFHC1, PGBD2, PID1, FUOM, EXOC2, SNX21, RELL1, PGCKA1, JADE3, ARMCX3, ATP8A2, PRXL2B, CFAP65, ABLIM2, EIF4G1, PFDN5, STIMATE-MUSTN1, STIMATE, NFS1,
ZBTB22, PKMYT1, HECW1, ANKRD60, PHF1, ARHGAP6, GHDC, FEM1C, FAM86B2, FAM86B1, EEF2KMT, PFKL, MIR4640, IBA57-DT, EAF2, ZCCHC2, NAA80, MOCOS, NT5E, SIM2, DCAF12L2, CAND1, AJUBA, ZNF790, ARK2C,
DMRTA2, CYB5A, SHMT1, PKHD1, DDHD1, C5orf52, BIRC3, AKAP10, DNAJC17, RGS16, LOC100509620, MYO6, GALNT12, MXD4, ARFRP1, FNDC9, RNASEL, ASIC5, POFUT4, COL6A5, TMEM71, RASSF4, GDI2, GARIN1B, TMEM187,
REPS1, TP53AIP1, NDUFAF2, AGMO, CMPK1, FOXP4, MGAT1, TMEM126A, MGAT3, GNPNAT1, GABRP, FAM120AOS, POLR3K, CLPP, CFAP77, STX12, FTSJ3, TTC12, CLCN5, SLC52A1, DHFR, TMEM150A, KRTCAP3, RGL2, DZIP3,
PRR15L, DEFA6, ZNF266, GZMA, ECH1, TCTN2, SPATA6, ATOSA, CCDC150, RSPO1, FKBP6, CNIH2, FHOD3, TEKT4, TNFAIP8, CAPRIN2, SYT14, SIL1, PAG1, MYCBP2, FANCD2, CNTFR, PPDPFL, GOLIM4, SLC4A10,
ZNF786, CSF3, TSPYL4, KRTAP8-1, BUD23, LARP1, PPP1R1B, SNX19, CASP10, GJB2, GRIN2D, RAB14, RRP36, IFNLR1, HAUS3, TBX18, GAS1, MAU2, PTAR1, RPL10A, GLRX5, AKR1D1, APAF1, MAT2B, C15orf32,
PLGRKT, RBM11, CEACAM4, DEFB108B, DPM1, RNF150, FN3KRP, TTC17, PHLDB3, MRPL47, ZGPAT, CXXC5, TM2D3, TMEM209, MUS81, SLC35B4, ZFP30, FAM229A, COA6, RERG, HIRIP3, TMC7, CRTAP, MYO1H, RPL41,
XAGE1B, MTRES1, JPH3, MAP1LC3B2, MAP1LC3B, KIAA0232, PPM1E, ARHGAP29, SLAIN2, PDLIM1, IZUMO3, CTNNA1, KDM6A, TMCO6, CTSB, IMMP1L, MELTF, MAN2B1, H2AP, SLC35B3, GRB10, NOA1, SLC25A3, DEPDC1, GULP1,
AGAP4, AGAP9, AGAP11, CPE, HPF1, ITGA6, LARGE1, UQCRH, DEFB131A, MVK, DCHS1, GSDMA, ITPRIPL1, RAD21L1, TM9SF2, TLCD4, HRNR, CYGB, ADAMTS12, CFAP20, CACNA1B, CHMP2B, MIER1, CTSA, CAPN13,
SFMBT1, SLC4A8, WFDC10B, ATP7A, PSMG3, TMEM64, HCFC2, TRIM22, MRPL30, TTC39B, THAP10, NSUN2, ALG13, FXYD6, SDHA, IL4R, ZNF827, IARS2, KCNJ13, CATSPERG, PRMT7, CACYBP, MRPL10, TFG, FOXQ1,
A1CF, PLCB2, ZNF12, NEURL1B, CCP110, ATG4A, FSTL1, PCNA, PNPLA3, CCL1, PLEKHA4, ABCC1, PET117, SCIMP, IGSF11, C9orf78, SLC20A1, PCCB, GJB5, RABGGTA, RNF113A, ANO1, BTBD8, NDUFA8, TBCD,
LOC399716, CLEC7A, CNIH1, TRAPPC12, DOK7, CAPN5, CYRIB, DNASE2, SMPD4, GUCA1C, SRM, RACGAP1, BPNT2, MVB12B, DHRSX, NMT1, RPL21, DPF2, AP4S1, LOC151174, SDHB, TRAM2, MNMIP1, CHSY3, TMEM86A,
ALKBH4, PDZRN4, CDH3, CXCL12, ACAD9, SERAC1, CYTIP, MYLK4, POGK, CHRM3, PRSS40A, ZNF445, EIF6, DGKE, DDX53, CKAP5, DBX1, ACTBL2, PPP1R36, ARHGAP18, DTNBP1, WDTC1, EIF4EBP2, SH2D3A, DNAH8,
KIF11, NANOS1, SYK, RPS2, CTDP1, CDON, ANKRD42, FKBP2, HIC1, NDUFAF3, PTDSS2, TANK, GIT1, CADPS, GPSM2, LMO7, DHODH, THAP9, STPG3, RASA3, HTR3E, NDUFV2, SLC15A3, CIP2A, TNFSF4,
ZNF7, CDC25C, MEX3C, PIDD1, SMLR1, PRG4, ABHD16B, C6orf120, GALNT5, PPAT, EZH2, ESPNL, RAB27A, UBOX5, EIF2AK2, PRSS35, TMBIM6, CNTNAP3, DOCK6, NPIPB11, ZNF454, SLC39A14, PHF19, FAM149B1, FHIP1B,
ZBTB7A, SRPK1, RASA2, DFFA, TMEM196, PGAP3, LARP1B, SLC8B1, CLVS1, AGPAT2, KRTAP23-1, SUPT4H1, ATP11AUN, SLIRP, TNPO2, UGGT1, ZBTB7B, RHBDD1, FREM2, SPATA2L, RINL, STAC2, WDR27, RBPJL, PRKAB1,
DRC4, IFFO2, GPR88, THAP6, PSMD6, LINC02907, LRBA, MRPL49, CDC50B, ZNF816, LDHAL6A, FNDC4, ERC1, CCT6A, ESD, CEP170B, MORN1, AQP8, IDH3A, ADCK1, RNF217, RNF14, SLC25A31, SKOR2, ECSIT,
L3MBTL2, BLTP3A, ARHGEF11, PARP2, SLC31A1, IBA57, EPB41L3, NAMPT, LINC02693, ETF1, IRGQ, NOMO2, GLT8D1, BCAS4, SCNN1B, KRT31, LMF2, TCEAL8, OLR1, GTF2IRD1, ARAP2, CDX1, OSBP2, ZNF34, KCNH3,
ZBTB49, RIPOR2, PRODH, ODF1, PIK3CA, YPEL4, ZNF510, TULP3, ZNF200, MMP14, BST1, ELP5, LRATD2, PLK1, EXT2, KHDRBS2, PSMG1, PDX1, VWA2, DTNB, BIRC5, TRNAU1AP, PLCD1, LGSN, RGS22,
LRRC2, CRISPLD2, HMX2, MRPL54, LOC102723788, UST, MED1, KCNH7, GINS3, TRABD2A, TRABD2B, BAK1, CLEC17A, NOMO3, MKS1, LOC100506403, PDIA2, P3H2, ZNF596, EDEM2, RNF44, LAMA1, EPCAM, JAML, C11orf96,
PTPRT, MTARC2, RBFOX1, PXMP4, SORCS1, ANKRD34B, AHSA2P, TRAF3IP3, IL7, GABRA3, CALM1, TGFB1, NPIPB3, NPIPB4, ACMSD, USP54, CBX2, WDR75, PIGR, LAD1, NTPCR, ARLN, ACKR5, BPHL, NIM1K,
MSANTD2, CANT1, MEIS3, MCRIP1, C1QL2, LIF, NEMP1, MRPS31, TYW1, PLEKHG1, CCL25, CASS4, DERL3, DNAJC13, C2orf76, CRBN, ANKHD1-EIF4EBP3, ANKHD1, DCLK1, STARD5, MEGF8, MYSM1, TCIM, FHIP2B, EDC4,
ICA1L, YPEL1, YPEL3, YPEL2, FAM153A, FAM153B, RNF141, PADI3, RRAGC, NHSL3, ARHGEF37, FLYWCH1, AMN, B4GALT2, SYTL2, REV3L, TCEA1, HEXD, MTHFD1, CCDC47, RAB41, ATP5MC2, THAP2, KLC4, ARL10,
UPP1, FES, RC3H2, SDHAF4, NHLRC3, ATP1A1, TIMM17B, EPHA1, GLT6D1, BDH1, NAT1, STRAP, MCMBP, TUBA1B, LOC102724054, IQCF5, RPL12, STAMBP, AGR2, OR9K2, UBXN6, MAPK12, TMEM41A, STK33, PLXNB2,
GIGYF1, DUOX1, ZG16, FXN, RBM39, TXN, FAM221A, WNT10A, RGS4, ITFG1, LDHD, HOXC5, NEDD4L, SLC45A1, PCBP1, C16orf54, NCKAP5, LEPR, KRT24, C19orf25, NKPD1, KLHL17, DAND5, TRMT10A, IL17RC,
RASSF8, OR5T1, EDC3, TMEM176B, MUC13, FBXW12, ZNF526, MPP1, ZFP14, NDUFA2, SORD, OSTM1, MAPK9, PAK2, SLC5A12, ZNF341, STIM2, PDK2, SLC9A1, SNF8, IGF1R, AGA, ABHD14A, ADAMTS9, ARHGEF28,
REEP4, LY6S-AS1, ZNF627, ALG1, CCDC126, EPS15L1, GDF6, ZNF649, ACTG1, MARK1, CSTF1, ABCG8, BABAM2, DDIT4L, LINC02692, MMAA, SMAD9, GRIK3, CBX6, RNF111, PTPN14, PIWIL3, FAM135B, ZFYVE19, PRY,
PRY2, SNX10, ADAT2, MT-ND1, TLR3, NPIPA5, NPIPA7, NPIPA1, NPIPA3, C14orf180, LIPE, NUP133, CCNG1, SUB1, SORBS3, SLC8A3, MFNG, TMEM125, FRMD1, SLC9B2, CDX2, COX11, SLK, CYP7B1, BCL7A,
CTNNA3, CAND1.11, ZNF84, LINC01555, KIF17, SIGLEC7, EIF3L, NIPAL4, BPIFB6, CDK6, UBAC2, KCNJ4, DAPL1, SLC13A1, TNIP3, ABCB8, STXBP5, GPR132, UNC5CL, AMDHD1, ADRM1, PTPRK, AANAT, COQ7, MIR3620,
GREB1, SGK2, CFC1, GPC6, CRIP3, PES1, PPA1, TPRN, ANGPT1, NT5M, MT-ND3, RNF149, PLEKHG4B, TFPI, BMP3, BLTP1, LGI4, AMPD2, ZC3H11D, GK5, ERP29, ZPR1, XAGE3, SS18L1, GEMIN2,
SERP2, SERP1, ARHGAP44, ESS2, ERAP2, FKBP3, TTK, S100A16, EREG, PPP4R4, GRM5, OVCH1, LOC102723386, EXOC3L2, BBS5, GPNMB, SERPINE3, CCDC68, MIR9-1HG, ZXDB, ZXDA, PLEKHD1, ATP2A2, OR4X2, TSNAX,
ITPKA, GPR50, NR3C2, SLC39A3, GLRA3, CDK16, UQCC3, POM121L2, NRG2, RSL24D1, SON, C14orf119, AXIN2, SYAP1, CDKN2D, MRPL23, TSSK3, PPP1R3G, MRPL50, SLC16A9, SCN2B, OR10Q1, TRIM58, ZNF333, EXTL2,
CGN, ASIC2, KCND2, TRO, LCORL, EIF2B3, C6orf47, NT5DC4, GLRX2, RPS15, ZNF662, COG7, MOGAT1, SLC24A3, CDH23, PITPNC1, ZNF878, NUBPL, SPATS2L, ACSBG1, PECR, MYDGF, AASDH, RSF1, MYO5C,
ADAM8, AGPS, SCG3, USH1G, SPINK1, TSPYL5, HPGD, RDH13, PON2, HGS, RAB26, SH3BP1, SERPINB6, COBLL1, MRPL53, NRDE2, MYOM3, SETDB1, TIMP3, TMEM74, FAP, FJX1, PAOX, CLIP3, HDDC2,
SLC9A9, TSEN54, ZNF860, EVX2, ZNF667, PRKAB2, PROSER2, COX6A1, TMEM220, ADAMTS19, MCHR1, NDUFV3, QRSL1, HEXB, FBXO43, STK11IP, U2SURP, DRC11, SPAG9, EDDM3A, GPR62, EML4, DEAF1, SLC35D3, GIMAP8,
TMEM41B, SLC4A1AP, SLC35B2, FBXO7, NT5C1B, NT5C1B-RDH14, NPTX2, FUNDC2, CD2AP, PDIA3, EIF4EBP1, SOX9, UMAD1, HSDL2-AS1, PALS2, TXLNA, CEP78, NXF5, SNRNP25, MS4A6A, TRIM44, KCNJ10, FARP1, XPO1, FADS6,
MRGBP, TRIM24, CYCS, BTNL9, KLRC3, VPS13C, SLC35A3, ADAT1, TUT7, BAP1, CBLL2, CCDC87, BORCS8-MEF2B, MIPEP, CREBBP, DCANP1, PPP2R3C, CACNG7, CHODL, MICAL2, THRSP, MRPL20, SLC66A1LP, DNM2, TIGD6,
ZFAND1, CABP1, HAO1, TRIM23, DHDDS, KDSR, TMEM17, PCNX2, PEBP4, ATP5PO, KIAA0753, ZNF513, SYT4, LPCAT2, TBCA, CRYZL1, MYO1D, POC1B, UNC5B, SDHAF2, PLEKHA3, OTUD5, HCRTR1, AQP11, GADD45GIP1,
ZIK1, TRPC5, SLC6A6, USP15, FBXW4, KCNH6, ANKS4B, KRR1, WDR90, BIK, CTSZ, MGAT5B, LZTS1, AEBP2, SMC1A, UNC13C, OR11H2, OR11H1, DDOST, MAOB, SULT1C2, NIPSNAP1, MEST, POLR1D, PC,
PREB, RAB12, EBAG9, AP3M2, PARD3, NAA15, ADI1, PPWD1, KRT8, NUDT19, LOC100507670, MAB21L3, MTRF1, MSRA, WDR64, PPP1R9A, EIF5A, DUSP10, APOL5, DHRS7, BTNL2, RIMKLB, CIAPIN1, PLD1, ITGA2,
KIAA1755, TPCN1, SDF2L1, SLC38A6, MBOAT2, HDAC6, TMEM131L, IPO13, HIGD1A, PCDHB7, SRRM3, IL17RD, MAN2C1, NR2E1, SEC31B, ZNF322, TMED2, GP2, ACRBP, SENP2, TMEM42, EIF3C, REXO4, INKA1, PSKH2,
TST, NLRP13, TIGD3, EHF, SCN4A, IFT20, FCMR, SLC35F2, TMTC1, PIK3C2A, CNKSR3, RAB11FIP3, SKA2, TNK1, MTNAP1, TREM1, MRPS28, MYADM, FAM180B, CNNM3, CRHBP, LRRN4, PIH1D1, FGFBP3, TRPV4,
YAE1, OSCP1, NLN, CTTNBP2NL, PROM2, MRPS7, PNISR, SZRD1, IFITM5, GPR137C, CERKL, ACSS3, NHLH1, SLC41A1, B3GNT9, SYMPK, ZNF296, CHRNB1, CLDN9, CLDN6, GLS2, SYNJ1, SSUH2, CLDN11, NDUFA5,
RITA1, RHOXF2B, TIMM44, ZNF394, SLAMF9, EIF3K, ITPRIPL2, NUP43, ARFGEF1, ELSPBP1, MRAS, UTP14C, FAM89B, SYPL2, SELENON, CD300E, CTAGE6, LACTB2, DNA2, MYO1A, LRRN3, EFL1, MTA3, OR4C15, PCSK5,
PTGR1, ZSCAN5A, AKNAD1, N4BP1, KATNB1, ATP8B4, ZNF70, LHX6, DCLK3, RNF175, ADIPOR2, RADX, DCAF4L2, SYT17, HAP1, ACADS, PLOD2, GPAT3, TRIM4, INCENP, DYNC2H1, ZDHHC14, L3MBTL3, RPP25L, BICD1,
SPCS2, ITGB6, ALDH1B1, POLR3A, PARVA, COPA, TIPRL, SURF6, RPL13, MYNN, ZNHIT1, MRPS17, RGS17, RPS6KA3, SLC6A19, CHCHD2, GRWD1, SPDYC, SV2B, KIF2C, ZNF324, PTGER3, QPCTL, MYO3B, DIPK2A,
C18orf32, KPLCE, EPS8L2, U2AF2, GTPBP6, GLE1, ADAM32, MARVELD2, SENP3, PDCD1LG2, CFAP90, SERINC2, VMO1, BAX, SERPINF2, ZNF530, UQCRQ, CCDC158, NARS2, HSD17B8, C1QTNF9, C1QTNF9B, ACTMAP, ERG28, IFI27L2,
OXER1, TANC2, NEO1, RAB3B, RICTOR, C16orf46, FAM13B, MANSC1, P4HB, FOXRED2, RPRML, CRYBG1, STK38L, MRS2, LOC101928239, TGFBR1, ERMAP, DUSP12, CCDC117, ZNF717, ANAPC16, LRRD1, OTOF, MRPL35, USP47,
SYPL1, KEL, MPPED2, TTC28, PIPOX, FADS2, L3HYPDH, CXXC4, HEATR6, TMEM39B, HEG1, CD101, B4GALT3, ANKRD13B, GPR137, AGO2, CAMSAP3, CLEC18A, CLEC18C, PABPN1L, ZGRF1, DEPDC4, PLAC8, KCNF1, NAV2,
KANSL1L, HAL, LRRC46, NAP1L2, RALY, HYPK, ATXN2L, USP9X, FDPS, BRME1, CCNO, CST7, SH3BP2, HMCES, SUSD3, FBXO24, COX5A, TMEM176A, IKZF5, SLCO5A1, MIR224, MAPK13, MPPE1, TRUB1, SPATA31F1,
RPH3AL, CALCOCO2, NYNRIN, CTAGE15, USP21, DCUN1D3, NYAP2, NDUFS4, FLVCR2, CES5A, CBR1, RPL26, NAGLU, COA5, KCNA6, NUDT17, VAPA, GCNT2, FXR2, KIF1C, ZC2HC1C, TRIM67, ITIH5, ZNF143, FOXN4,
MARS1, RPS4Y1, RPS4X, CCDC160, POLA1, ALDH6A1, SEPHS2, HCCS, CERS4, KRABD5, TMTC2, TM9SF4, TENT4B, TAS2R38, ARPIN-AP3S2, VAPB, TM4SF5, ALOX15, CRYBG3, PDZRN3, JAKMIP3, PSIP1, PLPPR4, CCDC140, SNHG28,
PRR7, ZDHHC15, RLIM, KIF12, IL18, TTI1, ADD2, SERINC4, CCDC102A, AURKC, LRP5, BUB1B, MORN4, KMT5B, IL17RA, MME, OAZ2, TMX2, FHAD1, JOSD1, STKLD1, RTRAF, TIMD4, CST11, CFAP126,
APPL2, UNC50, POLR3H, DCAF11, EIF3CL, PTTG1IP, ARMC3, PARP8, GNPTG, STXBP3, TBC1D28, RAB30, ABI1, VDAC2, FBLIM1, UTP25, ZNF428, ZNF615, ARRDC4, ZNF570, SPCS1, PAM, UBR3, AP1S1, NELFA,
CILK1, TRPA1, FBXO33, LGALS2, ILRUN, TOM1, KPNA7, ALKBH1, KANSL2, TCF25, ELF3, DRD1, CYB561, ANKRD34C, MEI1, EFNA3, FRMD3, SIPA1L3, RTP4, GPR3, MAP3K13, ABCG4, WAPL, FCHSD1, ACAT1,
ANLN, POLD1, TRIM68, GTPBP4, PATL1, C5AR1, TMPRSS3, HDDC3, PTGS1, DMAC2L, ANKRD39, SYT8, NLRP4, TMEM266, ADGRG6, TCP10L3, ADGRF4, TENM2, CHPT1, TCF23, CRH, TRIP4, SLC2A7, ANO10, AKR1C3,
INPP4B, NPR3, RHOH, RETNLB, SSC5D, HIGD1B, MTMR11, RNASE11, RNASE12, CWF19L2, CXorf65, SALL1, FZR1, HSPA12B, BBS4, HSPE1-MOB4, GRIK2, DEDD2, DHX38, PPP1R12C, WIPI1, TBC1D19, SAMD4A, ZNF555, C2CD4B,
CSRNP2, SLC25A43, ILDR1, RGPD1, FIS1, OXSM, GJD3, GALNT7, SLC25A20, IP6K2, CYP2R1, C7orf25, GABBR1, MRPL34, MFSD2A, SACK1G, VPS28, LIPT2, ID4, CHCHD6, RASD2, SACK1E, WDR72, DDO, MTCH2,
CCDC60, GFRA2, SARDH, IL1R1, DSC1, C21orf140, HIF3A, GARIN5A, OR1S1, OR1S2, SCAMP4, FYB2, NR2F1, RPL38, TDRD9, TMEM26, S100Z, DRC12, PIWIL4, CFAP119, MAGI1, UNC93A, CCDC134, ASXL3, PWP2,
SHISA6, FSTL5, CEP19, THEM6, TOGARAM1, RANBP2, RANBP10, CBR3, TTLL3, PPP1R3C, ITGA11, PEX14, SLC26A6, FRRS1, ATP5PD, HOXA5, FLII, AK8, DARS2, SPRYD7, RELCH, OR2D3, FAM217A, ACOT6, ZNF837,
PRIMA1, MAP3K3, TXNDC11, ZNF461, SRP19, RTN4RL1, MGC34800, SLC16A10, REL, FCHSD2, DMAC1, NADK, ERGIC1, FFAR4, ITGA3, RFPL4AL1, RFPL4A, SEC14L2, TRIM52, LSM6, C1orf94, B3GALT5, RPL26L1, PA2G4, ABCD3,
FAM9C, EDN2, PHF13, GTF2H3, LCN8, KLHDC8A, KATNIP, ATP6V1A, CEP68, TMEM177, SPINK8, USF3, THNSL1, TRPM2, FAM177A1, PPM1B, CYSLTR2, FAM228B, HELLS, SEC14L3, MAPK6, IGSF1, SSR1, C2CD3, TTF1,
CIBAR1, NQO1, UBXN11, EFHD1, SNORD21, TTPAL, PROM1, URAD, TRIM38, NINL, ABCG1, MOCS3, C1orf116, MSANTD4, RPL15, PCYT1A, C12orf76, PLEKHM2, ABTB1, ATP6AP1, CPLANE1, CDAN1, LOH12CR2, SERTAD2, CTSE,
TBC1D4, ALG9, IRX6, ST7, LRRC28, NELL2, SGSM3, DGCR8, SLC22A23, C1QTNF6, AP2M1, LINC01558, PSMD2, PRKG2, HDLBP, UROD, PDIA4, PLEKHM1, PINK1, URB1-DT, LLGL2, CLUH, KCNJ3, SLC15A1, CEP89,
CYB5D2, PCDHB6, FEN1, ABCB9, KHNYN, CPOX, CARMIL2, ASTL, LYZ, CHST8, DPP3, PRRC1, SLC44A3, HNRNPLL, FOXD3, ULK4, ZBED4, TNFRSF11A, SELENOT, OPRD1, POMGNT1, ASIP, SUSD5, ANKRD18A, CHRNB3,
VAV3, SNX16, SNRPD3, MAST2, CDH26, ZRANB3, KCNMA1, RPS14, PPP1R10, BPIFB1, EPS8L3, HIBADH, TPD52L3, TOMM40L, SYNPO, TMEM255A, TRPM7, PNRC2, MCU, ZNF354A, ANKRD18B, PPID, NDST3, ERI3, ZNF569,
AOC1, DSG4, ENKD1, SLC30A1, GGN, RPL23, LINC00254, CACNA1D, LIMA1, TRAPPC3, FIG4, SEC13, RAB27B, SERTAD4, OCLN, ITGB1, COL28A1, FGFR1OP2, MTFR2, CDC42BPG, ATP5F1C, NKAIN1, CST9, POLR2H, SHISA4,
ZNF830, UTS2B, SPEM2, P2RX2, DST, EFCAB3, PLA2G5, RIC8B, ENPP4, MTHFD1L, TM2D1, CLDN7, FDFT1, UFM1, XPNPEP3, RTKN2, SLC1A7, ZNF449, TMEM171, TMOD1, LRP5L, UBD, ARL6IP4, LINC01620, MSMO1,
OR4C3, PARP16, B3GNT7, ADGRF1, STRADA, NDUFAF1, CALM2, IRF7, NIPSNAP3B, HAT1, CMTR2, SYT9, XKRX, OR7A5, PLD2, ABITRAM, SPINT1, POP5, NIN, CHML, RGS9BP, ADARB2, MMACHC, SLC22A24, CMYA5,
ERLIN1, CFAP47

Low expression (321):
ANXA7, VN1R4, PHC1, TWSG1, SHFL, ZNF514, NFIC, DLEC1, ZFP36, PINX1, PLEKHG5, SERPINA7, MDH1B, KRTAP27-1, TRIM69, SLC35F6, PUM3, SPATA31G1, MLLT1, TNFRSF12A, ELL2, CCDC34, TCEAL7, SUMO4, LONP2,
TRPV2, KAZN, FNDC3B, PRDX6, PLA2G4B, JMJD7-PLA2G4B, JMJD7, STARD10, BCL9, ADAMDEC1, G6PD, ATAD1, LDB2, ZKSCAN8, SASH1, PIK3IP1, HSPBP1, CEACAM19, CD274, MAPK1, QSER1, HASPIN, MPG, EIF2AK4, WDR13,
ELMOD3, OFCC1, NOL3, CLCN6, EMP2, STOX1, MECP2, LDHB, KCNE3, PACS1, ZC3H12A, SENP6, CAPNS1, ANXA2, PTMS, ITGAV, ADAM7, APBB1, TUBA1A, MEIS2, PRR12, TTLL4, KCTD20, DNAJB7, CLOCK,
H1-1, GAB3, KCNJ5-AS1, ZNF184, HELZ, ZBTB4, ZNF174, LOC102725420, ERN2, HLX, COL1A1, SLC13A3, C12orf42, PTF1A, SZT2, TSC22D2, CARD6, GARIN2, SEMA3A, CKS2, DOCK8, LIPI, TRADD, HGSNAT, C6orf15,
RGS19, HK1, ANP32E, ANXA5, SH3PXD2B, ZBTB20, CCNE2, PBX3, CKS1B, APOE, PXDN, CORO2B, OCSTAMP, SLC17A3, CLIC4, ATRIP, PIP5K1A, NSUN5, LOC102724038, MFSD8, OCRL, KPNB1, CASP16P, THYN1, PSMA5,
CUL2, WFS1, ALDOA, MEF2A, ZNF678, HRK, NABP2, TMA16, CHLSN, KCTD7, UBE2D1, UBE2D4, UBE2D3, UBE2D2, RBMS3, GDNF, BAMBI, FXYD5, CHIC1, CHIC2, CCDC88B, ZDHHC18, IL10, SLFN5, GPR173,
BMI1, IPPK, PLPPR3, HOOK3, SMPD1, KLHL31, SFT2D2, SLC16A12, TM7SF3, PRKACA, PPP3CC, SYT2, NFKBIL1, ARHGAP22, ARL14, ATXN7, CDK19, SHOC2, TTC8, ZSCAN23, FAM199X, NOTUM, DUSP18, BEX3, CLHC1,
MCF2L, ZNF688, CLGN, USP7, MTMR10, COL25A1, WDR3, CDV3, GPRASP2, YBX3, KDM1A, ANXA6, ACTL8, PRTN3, RNF220, ALDH7A1, ATPAF1, TOP3A, GCNT7, PRRX2, LHFPL4, STX5, TMEM248, ZBTB48, MMP3,
ARID4B, SPINK6, EFCC1, MAPRE3, STK39, RBM28, F5, PABIR2, UBC, TBC1D13, FAM107B, SWT1, MAFB, SETD7, ALB, LDLRAP1, CARMIL3, CD300LD-AS1, RAI14, APLNR, CCDC83, C17orf75, BTBD10, TMEM255B, ZNF529,
SASS6, C6orf141, WNK1, ABCA3, GMPPB, ELMO2, HOMEZ, KMT2D, LMNB2, RASGEF1A, FOXN3, ST3GAL2, UPK3B, SRF, DSE, SPEG, CMSS1, RTL10, SYNC, GTF3A, RXRG, ZFP91, ZNF783, HCFC1, CA14,
PTPN20, SPIDR, MRAP2, UXS1, RPP30, RECQL, SRPK2, SPDYE4, TNFRSF9, ATF6, CMC4, DNAJC19, BNIP5, HCAR3, HCAR2, LRRC20, GLRA1, CLMP, DNAJB1, KIF21A, CATSPERB, RILP, PCDH10, DCPS, MEGF10,
PCDHA2, SLC27A6, ZNF674, HOXC8, LIN28A, SFRP5, WDR46, SAMD14, ANAPC11, DIP2C, NAGK, TIGD4, CD163L1, ARHGAP10, LOC100996919, KSR2, MRTO4, CRTAC1, TSPAN14, MAPT, MAGEE1, PRPF4, BNIP2, ZNF30, ZC3H7B,
AGBL2, MRGPRE, NRROS, MSN, GOLGA7B, GOLGA7, MITD1, RHOBTB3, SLC25A17, MEN1, PTS, TEX13B, MIA, DMAP1, TSHR, SLITRK2, IFI44, BHLHE40, VPREB3, ABHD3, CD200

Gene list: small intestine
The part of the intestine that lies between the stomach and colon, consists of duodenum, jejunum, and ileum, secretes digestive enzymes, and is the chief site of the absorption of digested nutrients. The proximal portion of the intestine. (BRENDA Tissue and Enzyme Source Ontology, BTO_0000651)
